Organism: Homo sapiens
Source: Enrichr library Rare Diseases GeneRIF ARCHS4 Predictions
Set type: genes associated with a disease
Resource: https://www.ncbi.nlm.nih.gov/gene/about-generif

Genes (200):
A2M, ABL1, ACSL4, ACSS3, ADCY6, ADGRA2, AFF4, AGT, AHSG, ALDH4A1, AMBP, ANO6, APLP2, APOB, APOH, APP, ARHGAP35, ARHGEF10L, ARHGEF11, ARHGEF17, ASGR2, ATN1, ATRN, BCAR1, BOK,
BPIFB2, C1R, C1S, C2, C3, C4A, C5, CD151, CDC42BPB, CDC42EP1, CEMIP2, CFI, CHPF, CKAP4, CNOT12, COL12A1, COL16A1, COL18A1, COL27A1, COL4A3, COL4A4, COL5A1, COL6A1, COL8A2, CRIM1,
CRLF1, CTNNA1, CUL7, DAB2IP, DAG1, DDR2, DOCK1, DVL3, EFEMP2, EHD2, EMILIN1, EPAS1, EPB41L2, EPS8L2, EVC, FBN1, FGF10, FGL1, FKBP10, FKBP9, FN1, FNDC3B, FSTL1, FZD4, GAA,
GBF1, GLUD1, GPC3, GPR107, GSN, H6PD, HDLBP, HEG1, HNF4A, IER3, IL13RA1, INF2, ITGB5, ITIH2, ITIH3, KANK2, KHNYN, KIF13A, KIF1C, LAMB1, LAMB2, LAMC1, LAMP1, LCNL1, LRP1,
LRP5, LSS, LTBP3, MAN1A1, MAP4, MGARP, MGAT4B, MMP14, MRC2, MST1, MST1P2, MXRA7, MXRA8, MYO1B, MYO1C, MYOC, NAGLU, NBL1, NDST1, NECTIN2, NFE2L1, NIBAN2, NID1, NOMO1, NOMO2,
NOP9, NUCB1, OSMR, P4HB, PARVA, PC, PCOLCE, PDGFRB, PHLDB1, PLOD1, PLXNB1, PLXNB2, POR, PROC, PTK7, PTPRK, PTPRM, PXDC1, RAB11FIP5, RP11-903H12.5, RRBP1, SAMD4A, SASH1, SDC2, SDF4,
SEC23A, SEC61A1, SELENOP, SEMA4G, SERPINA1, SERPINA11, SERPINA5, SERPINA7, SERPIND1, SERPINF1, SERPINF2, SH3BP4, SH3D19, SH3PXD2A, SIK2, SLC12A4, SLC20A2, SLC39A14, SLC39A7, SLC4A11, SNX33, SNX9, SORBS3, SPSB1, SPTBN1,
SRC, SUPT6H, SURF4, SYDE1, TAOK2, TEAD1, TEAD3, TF, TGFBR2, TGFBR3, TIMP2, TJP2, TM9SF4, TMBIM1, TMEM114, TMEM63B, TNS1, TNS2, TNS3, TRAM2, TRIP10, TSPAN9, VASN, ZC3H7B, ZSWIM8

Gene list: Glaucoma hereditary
